Curated Gene Ontology annotations of one organism
Evidence codes: ISS sequence or structural similarity

cytoplasm (cellular component, GO:0005737)
- TDA2 (Topoisomerase I damage affected protein 2): located in, ISS

endoplasmic reticulum membrane (cellular component, GO:0005789)
- SEC11 (Signal peptidase complex catalytic subunit SEC11): located in, ISS

signal peptidase activity (molecular function, GO:0009003)
- SEC11: enables, ISS

Organism: Saccharomyces cerevisiae Vin13
